Organism: Rattus norvegicus
Source: Gene Ontology annotations
Aspect: biological process
Evidence codes: IBA biological aspect of ancestor; IDA direct assay; IEA electronic annotation; IMP mutant phenotype; ISO sequence orthology

Genes annotated directly (3):
- Slc23a1 (solute carrier family 23 member 1): involved in, IDA PMID:18668520; IBA; ISO
- Slc23a2 (solute carrier family 23 member 2): involved in, IMP PMID:10331392; IDA PMID:18668520; IBA; IEA; 1 more
- Selenon (selenoprotein N): acts upstream of or within, ISO

Shown not to apply (1):
- Slc23a1 : involved in, ISO

GO term: L-ascorbic acid transmembrane transport
The process in which L-ascorbic acid is transported across a lipid bilayer, from one side of a membrane to the other. L-ascorbate, (2R)-2-[(1S)-1,2-dihydroxyethyl]-4-hydroxy-5-oxo-2,5-dihydrofuran-3-olate, is vitamin C and has co-factor and anti-oxidant activities in many species.
Identifier: GO:0015882
Synonyms: L-ascorbate transport; vitamin C transport
Parent terms: is a monosaccharide transmembrane transport; is a vitamin transmembrane transport; is a carboxylic acid transmembrane transport
